Organism: Homo sapiens
Source: Harmonizome dataset WikiPathways Pathways 2024
Set type: pathway
Association: protein-pathway associations from curated pathways
Measurement: association by literature curation

Genes (132):
- ABCG5 (ATP binding cassette subfamily G member 5)
- ABCG8 (ATP binding cassette subfamily G member 8)
- AKT1 (AKT serine/threonine kinase 1)
- AKT2 (AKT serine/threonine kinase 2)
- ANGPTL8 (angiopoietin like 8)
- CAP1 (cyclase associated actin cytoskeleton regulatory protein 1)
- CBL (Cbl proto-oncogene)
- CBLB (Cbl proto-oncogene B)
- CBLC (Cbl proto-oncogene C)
- CRK (CRK proto-oncogene, adaptor protein)
- CYP2B6 (cytochrome P450 family 2 subfamily B member 6)
- CYP3A4 (cytochrome P450 family 3 subfamily A member 4)
- CYP7A1 (cytochrome P450 family 7 subfamily A member 1)
- DIO2 (iodothyronine deiodinase 2)
- EIF4E (eukaryotic translation initiation factor 4E)
- EIF4EBP1 (eukaryotic translation initiation factor 4E binding protein 1)
- EXOC7 (exocyst complex component 7)
- FASN (fatty acid synthase)
- FBP1 (fructose-bisphosphatase 1)
- FLOT1 (flotillin 1)
- FLOT2 (flotillin 2)
- FOXO1 (forkhead box O1)
- FOXO3 (forkhead box O3)
- G6PC1 (glucose-6-phosphatase catalytic subunit 1)
- GSK3A (glycogen synthase kinase 3 alpha)
- GSK3B (glycogen synthase kinase 3 beta)
- GYS1 (glycogen synthase 1)
- HRAS (HRas proto-oncogene, GTPase)
- INS (insulin)
- INSR (insulin receptor)
- IRS1 (insulin receptor substrate 1)
- IRS2 (insulin receptor substrate 2)
- IRS4 (insulin receptor substrate 4)
- LPL (lipoprotein lipase)
- MAP2K1 (mitogen-activated protein kinase kinase 1)
- MAP2K2 (mitogen-activated protein kinase kinase 2)
- MAP2K3 (mitogen-activated protein kinase kinase 3)
- MAP2K4 (mitogen-activated protein kinase kinase 4)
- MAP2K5 (mitogen-activated protein kinase kinase 5)
- MAP2K6 (mitogen-activated protein kinase kinase 6)
- MAP2K7 (mitogen-activated protein kinase kinase 7)
- MAP3K1 (mitogen-activated protein kinase kinase kinase 1)
- MAP3K10 (mitogen-activated protein kinase kinase kinase 10)
- MAP3K11 (mitogen-activated protein kinase kinase kinase 11)
- MAP3K12 (mitogen-activated protein kinase kinase kinase 12)
- MAP3K13 (mitogen-activated protein kinase kinase kinase 13)
- MAP3K14 (mitogen-activated protein kinase kinase kinase 14)
- MAP3K2 (mitogen-activated protein kinase kinase kinase 2)
- MAP3K3 (mitogen-activated protein kinase kinase kinase 3)
- MAP3K4 (mitogen-activated protein kinase kinase kinase 4)
- MAP3K5 (mitogen-activated protein kinase kinase kinase 5)
- MAP3K6 (mitogen-activated protein kinase kinase kinase 6)
- MAP3K7 (mitogen-activated protein kinase kinase kinase 7)
- MAP3K8 (mitogen-activated protein kinase kinase kinase 8)
- MAP3K9 (mitogen-activated protein kinase kinase kinase 9)
- MAP4K1 (mitogen-activated protein kinase kinase kinase kinase 1)
- MAP4K2 (mitogen-activated protein kinase kinase kinase kinase 2)
- MAP4K3 (mitogen-activated protein kinase kinase kinase kinase 3)
- MAP4K4 (mitogen-activated protein kinase kinase kinase kinase 4)
- MAP4K5 (mitogen-activated protein kinase kinase kinase kinase 5)
- MAPK1 (mitogen-activated protein kinase 1)
- MAPK10 (mitogen-activated protein kinase 10)
- MAPK11 (mitogen-activated protein kinase 11)
- MAPK12 (mitogen-activated protein kinase 12)
- MAPK13 (mitogen-activated protein kinase 13)
- MAPK14 (mitogen-activated protein kinase 14)
- MAPK3 (mitogen-activated protein kinase 3)
- MAPK4 (mitogen-activated protein kinase 4)
- MAPK6 (mitogen-activated protein kinase 6)
- MAPK7 (mitogen-activated protein kinase 7)
- MAPK8 (mitogen-activated protein kinase 8)
- MAPK9 (mitogen-activated protein kinase 9)
- MAPKAP1 (MAPK associated protein 1)
- MINK1 (misshapen like kinase 1)
- MLST8 (MTOR associated protein MLST8)
- MLXIPL (MLX interacting protein like)
- MTOR (mechanistic target of rapamycin kinase)
- NR1H3 (nuclear receptor subfamily 1 group H member 3)
- PCK1 (phosphoenolpyruvate carboxykinase 1)
- PDPK1 (3-phosphoinositide dependent protein kinase 1)
- PIK3C2A (phosphatidylinositol-4-phosphate 3-kinase catalytic subunit type 2 alpha)
- PIK3C2G (phosphatidylinositol-4-phosphate 3-kinase catalytic subunit type 2 gamma)
- PIK3C3 (phosphatidylinositol 3-kinase catalytic subunit type 3)
- PIK3CA (phosphatidylinositol-4,5-bisphosphate 3-kinase catalytic subunit alpha)
- PIK3CB (phosphatidylinositol-4,5-bisphosphate 3-kinase catalytic subunit beta)
- PIK3CD (phosphatidylinositol-4,5-bisphosphate 3-kinase catalytic subunit delta)
- PIK3CG (phosphatidylinositol-4,5-bisphosphate 3-kinase catalytic subunit gamma)
- PIK3R1 (phosphoinositide-3-kinase regulatory subunit 1)
- PIK3R2 (phosphoinositide-3-kinase regulatory subunit 2)
- PIK3R3 (phosphoinositide-3-kinase regulatory subunit 3)
- PIK3R4 (phosphoinositide-3-kinase regulatory subunit 4)
- PRKAA1 (protein kinase AMP-activated catalytic subunit alpha 1)
- PRKAA2 (protein kinase AMP-activated catalytic subunit alpha 2)
- PRKAB1 (protein kinase AMP-activated non-catalytic subunit beta 1)
- PRKAB2 (protein kinase AMP-activated non-catalytic subunit beta 2)
- PRKAG1 (protein kinase AMP-activated non-catalytic subunit gamma 1)
- PRKAG2 (protein kinase AMP-activated non-catalytic subunit gamma 2)
- PRKAG3 (protein kinase AMP-activated non-catalytic subunit gamma 3)
- PTPN1 (protein tyrosine phosphatase non-receptor type 1)
- RAF1 (Raf-1 proto-oncogene, serine/threonine kinase)
- RAPGEF1 (Rap guanine nucleotide exchange factor 1)
- RHEB (Ras homolog, mTORC1 binding)
- RHOQ (ras homolog family member Q)
- RICTOR (RPTOR independent companion of MTOR complex 2)
- RPS6KA1 (ribosomal protein S6 kinase A1)
- RPS6KA2 (ribosomal protein S6 kinase A2)
- RPS6KA3 (ribosomal protein S6 kinase A3)
- RPS6KA4 (ribosomal protein S6 kinase A4)
- RPS6KA5 (ribosomal protein S6 kinase A5)
- RPS6KA6 (ribosomal protein S6 kinase A6)
- RPS6KB1 (ribosomal protein S6 kinase B1)
- RPS6KB2 (ribosomal protein S6 kinase B2)
- RPTOR (regulatory associated protein of MTOR complex 1)
- RXRA (retinoid X receptor alpha)
- SCD (stearoyl-CoA desaturase)
- SESN3 (sestrin 3)
- SHC1 (SHC adaptor protein 1)
- SHC2 (SHC adaptor protein 2)
- SHC3 (SHC adaptor protein 3)
- SLC16A2 (solute carrier family 16 member 2)
- SLC2A1 (solute carrier family 2 member 1)
- SLC2A4 (solute carrier family 2 member 4)
- SLCO1C1 (solute carrier organic anion transporter family member 1C1)
- SOS1 (SOS Ras/Rac guanine nucleotide exchange factor 1)
- SOS2 (SOS Ras/Rho guanine nucleotide exchange factor 2)
- SREBF1 (sterol regulatory element binding transcription factor 1)
- SREBF2 (sterol regulatory element binding transcription factor 2)
- THRA (thyroid hormone receptor alpha)
- THRB (thyroid hormone receptor beta)
- TRIP10 (thyroid hormone receptor interactor 10)
- TSC1 (TSC complex subunit 1)
- TSC2 (TSC complex subunit 2)

Gene list: Angiopoietin like protein 8 regulatory pathway
Link: https://www.wikipathways.org/pathways/WP3915.html
